Gene set: Neonatal acute respiratory distress due to SP-B deficiency ORPHA:217563
Species: Homo sapiens
Database: Enrichr library Orphanet Augmented 2021
Set type: genes associated with a disease
Resource: http://www.orphadata.org/

Genes (101):
GALR1, NIBAN3, MORN3, DNAAF1, FBXO48, BORCS8, C2orf92, SLC11A1, KLRD1, MYCBPAP, CHIAP2, CCDC30, OR7D2, CFLAR, F2RL3, LINC02898, C4orf36, FCAR, SLC4A5, PARP15, DOCK8-AS1, CATSPERG, OLA1P3, CYSLTR1, KCNMB1,
SHISAL2A, KIR3DX1, CFAP107, KCNJ15, PPP5D1P, LDHAL6CP, NPFFR1, CFAP92, GGTLC1, CYP2B7P, CCDC200, EFCAB12, C3orf62, CASS4, SCIMP, IL12RB1, CCL5, SLC9A4, TNFSF14, YWHAQP5, ATAD3C, GRM6, C12orf76, SAG, TPH2,
CCT6A3P, CNR2, GDPGP1, SFTPA1, APOL4, CA5A, IDO2, ZC3H12D, KIAA2012, SIGLEC10, WHAMMP3, SLC14A2, BSND, ACOXL, PPIAL4G, C5AR1, SLC25A45, TRIM73, IGSF6, RHD, SEC14L6, KCNE1, KLHL6, HNRNPA1P54, ADAM29,
TMEM78, PCDHB1, TOGARAM2, SLC26A8, SFTPB, RILPL2, CRX, SFTPC, CFAP74, C5AR2, MRPS17P1, BEND2, LRRC74B, SFTPA2, IKZF3, SCGB3A2, OR7E94P, LY9, CATIP, PLA2G2C, TTC16, TMEM213, CFAP221, AMD1P4, SFTA3,
POU2AF1
